Organism: Homo sapiens
Source: Harmonizome dataset GWASdb SNP-Phenotype Associations
Set type: phenotype
Association: gene-phenotype associations by manual GWAS curation
Measurement: genetic association by data aggregation from genome-wide association and other genetic association studies

Genes (29):
HLA-DPA1, HLA-DPB1, HLA-DQB2, KIF1B, C2, HLA-DQB1, DEPDC5, MICA, STAT4, GRIK1, GRIN2A, HLA-DQA1, MTMR6, LRP1B, EFCAB11, CHD6, ABTB2, BACH2, CD163L1, SYNJ2BP, PC, THSD7A, PODXL, ADCY10, CASC15,
LINC01621, AJAP1, ZHX2, TMTC1

Gene set: hepatocellular carcinoma
A primary malignant neoplasm of epithelial liver cells. It ranges from a well-differentiated tumor with EPITHELIAL CELLS indistinguishable from normal HEPATOCYTES to a poorly differentiated neoplasm. The cells may be uniform or markedly pleomorphic, or form GIANT CELLS. Several classification schemes have been suggested.. Tumors or cancer of the LIVER.|A malignant tumor that arises from hepatocytes. Hepatocellular carcinoma is relatively rare in the United States but very common in all African countries south of the Sahara and in Southeast Asia. Most cases are seen in patients over the age of 50 years, but this tumor can also occur in younger individuals and even in children. Hepatocellular carcinoma is more common in males than females and is associated with hepatitis B, hepatitis C, chronic alcohol abuse and cirrhosis. Serum elevation of alpha-fetoprotein occurs in a large percentage of patients with hepatocellular carcinoma. Grossly, hepatocellular carcinoma may present as a single mass, as multiple nodules, or as diffuse liver involvement. Microscopically, there is a wide range of differentiation from tumor to tumor (well differentiated to poorly differentiated tumors). Hepatocellular carcinomas quickly metastasize to regional lymph nodes and lung. The overall median survival of untreated liver cell carcinoma is about 4 months. The most effective treatment of hepatocellular carcinoma is complete resection of the tumor. Lately, an increasing number of tumors have been treated with liver transplantation. --2002|A malignant tumor that arises from hepatocytes. Hepatocellular carcinoma is relatively rare in the United States but very common in all African countries south of the Sahara and in Southeast Asia. Most cases are seen in patients over the age of 50 years, but this tumor can also occur in younger individuals and even in children. Hepatocellular carcinoma is more common in males than females and is associated with hepatitis B, hepatitis C, chronic alcohol abuse and cirrhosis. Serum elevation of alpha-fetoprotein occurs in a large percentage of patients with hepatocellular carcinoma. Grossly, hepatocellular carcinoma may present as a single mass, as multiple nodules, or as diffuse liver involvement. Microscopically, there is a wide range of differentiation from tumor to tumor (well differentiated to poorly differentiated tumors). Hepatocellular carcinomas quickly metastasize to regional lymph nodes and lung. The overall median survival of untreated liver cell carcinoma is about 4 months. The most effective treatment of hepatocellular carcinoma is complete resection of the tumor. Lately, an increasing number of tumors have been treated with liver transplantation. (Experimental Factor Ontology, EFO_0000182)
Link: http://jjwanglab.org/gwasdb/gwasdb2/gwasdb2/go_trait/HP:0001402
